GO term: oxidative RNA demethylase activity
Species: Canis lupus familiaris
Database: Gene Ontology annotations
Description: Catalysis of the removal of a methyl group from one or more nucleosides within a RNA molecule involving the oxidation (i.e. electron loss) of one or more atoms.
Identifier: GO:0035515
Synonyms: 2-oxoglutarate-dependent RNA demethylase
Parent terms: is a 2-oxoglutarate-dependent dioxygenase activity; is a demethylase activity; is a catalytic activity, acting on RNA
Child terms with annotated genes: mRNA N1-methyladenosine dioxygenase activity (1); mRNA N6-methyladenosine dioxygenase activity (4); tRNA demethylase activity (2)
Aspect: molecular function
Evidence codes: IBA biological aspect of ancestor; IEA electronic annotation

Genes annotated directly (1):
- ALKBH1 (alkB homolog 1, histone H2A dioxygenase): enables, IBA; IEA

Genes annotated directly: enables, IEA (5):
- JMJD6 (jumonji domain containing 6, arginine demethylase and lysine hydroxylase)
- ALKBH7 (alkB homolog 7)
- ALKBH3 (alkB homolog 3, alpha-ketoglutarate dependent dioxygenase)
- ALKBH5 (alkB homolog 5, RNA demethylase)
- FTO (FTO alpha-ketoglutarate dependent dioxygenase)

Further genes annotated to more specific terms (2):
METTL4 METTL3
